Set: SARS Perturbation 430 Up Genes from GEN3VA Mouse Lung; Accession: GSE68820 Platform: GPL7202 Entry 3
Species: Mus musculus
Database: Enrichr library COVID-19 Related Gene Sets 2021
Study: GSE68820
Set type: gene sets from coronavirus studies: infection signatures, host interactors and screen hits
Resource: https://maayanlab.cloud/covid19/

Genes (403):
Parpbp Pycr1 Gpr162 Mmp19 Aak1 Apod Pask Ercc6l Dhfr Mthfd2 Cenpi Racgap1 Gins1 Cks2 Lgals3bp Pcdh20 Iqgap3 Lag3 Tnfaip6 HLA-A Sack1d Irf7 Brca1 Phf19 Reg3g
Hpgds Msr1 Pla1a Troap Ndc80 FCGR1A Cd5l Shcbp1 Chaf1b Ccr2 Gpr141 Kif20a S100a14 Clec7a Arhgef39 Sapcd2 Cxcr3 Adamts4 Plk1 Cenph Tnf Fsbp Pdcd1 C2 Ifng
Nusap1 Kif22 Top2a Kng1 Ung Col3a1 Hcls1 Mmp8 Cfb Gtsf1 Depdc1b Slu7 Il12rb1 Ifih1 Ncapg2 Fancd2 Gtse1 Rigi Cenpe Rad54l Ca13 Upk3a Ncapg Pole2 Cdt1
Lgmn Lpxn Dtl Mafb Trip13 Orc1 Ptafr E2f1 Oas2 Ska3 ZNF705A C1ra Chek1 Sirpb1a Tgm1 Ifit2 Isg15 Birc5 Il10ra Tmem143 Eif2ak2 Clec4d C3ar1 Eme1 Agr2
Ch25h CCL13 Apol6 Lmnb1 Il1rn Cdc20 Tk1 Psrc1 Cdk1 Lair1 Misp Mefv Nmral1 Lcn2 Cngb3 Mcm10 Fcrl5 Lhx2 Cenpn Ube2t Prep Sele Hells Cep55 Spdl1
Gpnmb Mxd3 Chtf18 Stat2 Mad2l1 Timp1 Pgam2 Cxcl3 Mtfr2 Ocstamp Dlgap5 Ifit3 Cdc25c Bcl2l15 Tacc3 Tgfbi Gas2l3 Spag5 Stat1 Ube2c Itgam Kif18a Tcf19 Alpl HLA-F
Ly86 Xcl1 Fgl1 Sucnr1 Polq Saa1 Cd300c Nuf2 Hsf2bp Lrr1 Stil Ctsk Cenpa Trem2 Oasl2 Gen1 Gatm SLFN13 Cxcl5 Ambp Espl1 Kntc1 Kif23 ZNF442 Apof
Cd177 Cdca5 Tap1 Fbxo39 Kiz Spc24 Cybb Slamf9 MS4A6A Mki67 Brinp1 Slc7a8 Mcm2 Dhx58 Stag3 Foxm1 Cdc6 Cenpw Dck Oas3 Cenpm Apobec1 Rgs16 Ly9 Psat1
Depdc1a Ifnb1 Kif15 Incenp Gpr176 Dpf1 Xrcc3 Fanci Pole Tmem52b Rad51 Cd72 E2f8 Mmp12 Slc37a2 Fcer1g Ifitm3 Sectm1b Chit1 Sprr1a Oas1b Spic Mcm5 Aspm Bard1
Spc25 Zbp1 Fignl1 Aldh1l2 Zranb3 Sfrp1 Cxcl10 Clec4n Tlr7 Rgs1 Pdyn Cdc45 Smc2 Uhrf1 Prim1 Aurka Ifit1 C1qa SAA2-SAA4 Aif1 Ifi204 Il1r2 Lacc1 Pbk Slpi
Nefh Cmpk2 Fabp7 Cenpf Ccne1 Atf3 Gpr84 Nprl3 Knstrn Ms4a7 Prc1 Ect2 Ccnf SLFN12L Chrna7 Slamf7 Asf1b Ankle1 Il12b Ccr1 Ckap2 Bub1b Mms22l Ctss Kif11
Steap4 Cxcl13 Cks1b Cenpp Efcab11 Aurkb Xaf1 Rad54b Il6 Exo1 Ccl4 Timeless Ifi44 Tmem54 Ackr1 Hmmr Anln Ccdc18 Naip1 Gpr65 Aadac Ttk Cdkn3 Herc6 Gbp5
Ubd Cdca8 Aldh1b1 Cd300lf C1qc Ccl1 Mastl Il1b Nsl1 Traip Ccr5 Slc29a3 Adora3 Gpr31 Usp18 Trex1 Tpx2 Kif18b Clec4a2 Evi2a Kif20b Il2ra Igsf6 Rad51ap1 Aunip
CCL3L3 Clec4e Gins2 Ccl2 Slc11a1 Rsad2 Prr11 Clec5a Tnfrsf9 Ticrr Ccnb1 Cdca3 Gdf3 Zwilch Has3 C3 Prss16 Oip5 Alox15 Melk Dmbt1 KHDC1L Mis18bp1 Lilrb4a KIF4A
CYP4F2 Hpx Prss22 Chaf1a Ccnb2 Hcrt Cpn2 Nav3 Dscc1 Slamf8 Cpxm1 Slc26a4 Esco2 Cfp Cdca2 Cyp7b1 Cenpk Mlkl Dnph1 Aoah Rrm2 Rtp4 Syt12 Phf11 C1qb
Ncapd2 Fcgr2b Clspn Scimp Ckap2l Brip1 Gbp4 Epsti1 Col24a1 Ska1 Cxcl2 Siglec1 Plac8 Arhgap11a Chl1 Il18bp Pld4 Ifit1bl2 Kifc1 Mab21l3 Ccne2 Neil3 Itga10 Retnlb Lrrc25
Kif2c Ccna2 Grn
